# altered response of heart to induced stress

Organism: Mus musculus (genes given as human orthologs)
Source: Harmonizome dataset MPO Gene-Phenotype Associations
Set type: phenotype
Association: gene-phenotype associations from phenotyping studies of knockout mice
Measurement: association by various assays depending on phenotype

change in the physiological response of the heart to induced stress such as cardiac hypertrophy due to mechanical pressure overload from aortic banding (Mammalian Phenotype Ontology, MP_0004484)

Genes (69):
FLT1, POPDC2, CTNNB1, GRK5, JUND, ABCB10, SFRP2, PLA2G4A, AGTR2, RAF1, RCAN1, PLCE1, INPP5F, DUSP6, ASPH, LDB3, MYLK3, ESR2, MAPK8, MYL2, GPR22, TCAP, ITGB3, EGLN1, THBS4,
KLF15, NOX4, PLA2G10, KLF5, RASSF1, MAOA, TLR4, CSRP3, NOS1, MYOZ2, CAVIN4, ATP2A2, TIMP3, BNIP3, APLN, TRPM2, NFATC3, MIR22, ESR1, HRC, OLR1, CAMTA2, RYR2, CASQ2, POPDC1,
CAMK2D, ITGB1BP2, NEK6, PRKCA, SLC9A1, PTGS1, MAP3K5, GLRX3, FHL1, TXNIP, GATA4, MAP3K1, RPS6KA2, MYBPC3, PPP3CB, PTGS2, MAP3K2, PPARGC1A, TRPV1

Link: http://www.informatics.jax.org/searches/Phat.cgi?id=MP:0004484
